microRNA set: RP11-161M6.2
Species: Homo sapiens
Database: miEAA, NPInter mature

microRNAs (11):
- hsa-miR-125a-3p
- hsa-miR-500b-5p
- hsa-miR-6893-3p
- hsa-miR-185-3p
- hsa-miR-760
- hsa-miR-362-5p
- hsa-miR-532-3p
- hsa-miR-370-3p
- hsa-miR-296-3p
- hsa-miR-147b-3p
- hsa-miR-330-3p
